microRNA set: Trisomy
Species: Homo sapiens
Database: miEAA, miRWalk Diseases mature

microRNAs (5):
hsa-miR-125b-5p, hsa-miR-155-5p, hsa-miR-15a-5p, hsa-miR-16-5p, hsa-miR-802
